GO term: nuclear membrane reassembly
Species: Rattus norvegicus
Database: Gene Ontology annotations
Description: The reformation of the nuclear membranes following their breakdown in the context of a normal process.
Identifier: GO:0031468
Parent terms: is a membrane assembly; is a nuclear membrane organization
Child terms with annotated genes: mitotic nuclear membrane reassembly (5)
Aspect: biological process
Evidence codes: IBA biological aspect of ancestor; IEA electronic annotation; IEP expression pattern; ISO sequence orthology; ISS sequence or structural similarity; NAS non-traceable author statement

Genes annotated directly (11):
- Ankle2 (ankyrin repeat and LEM domain containing 2): involved in, IEA
- Chmp1a (charged multivesicular body protein 1A): involved in, IEA; ISO
- Chmp4bl1 (chromatin modifying protein 4B-like 1): involved in, IBA
- Chmp4c (charged multivesicular body protein 4C): involved in, IBA; ISO
- Chmp5 (charged multivesicular body protein 5): involved in, IBA; IEA; ISO
- Chmp6 (charged multivesicular body protein 6): involved in, IEA; ISO
- Chmp7 (charged multivesicular body protein 7): involved in, IBA; IEA; ISO
- Emd (emerin): involved in, IEP PMID:10569247
- Lemd3 (LEM domain containing 3): involved in, IBA
- Spast (spastin): involved in, ISS; ISO
- Tmpo (thymopoietin): involved in, NAS PMID:7737115

Genes annotated directly: involved in, ISO (6):
- Chmp1b (charged multivesicular body protein 1B)
- Chmp2a (charged multivesicular body protein 2A)
- Chmp2b (charged multivesicular body protein 2B)
- Chmp3 (charged multivesicular body protein 3)
- Chmp4b (charged multivesicular body protein 4B)
- Ube2m (ubiquitin-conjugating enzyme E2M)

Further genes annotated to more specific terms (4):
- Reep4 (receptor accessory protein 4)
- Reep3 (receptor accessory protein 3)
- Brox (BRO1 domain and CAAX motif containing)
- Banf1 (barrier to autointegration nuclear assembly factor 1)
